HuBMAP ASCT+B Augmented with RNA-seq Coexpression
Organism: Homo sapiens
Source: Harmonizome
Anatomical structure and cell type biomarker annotations from the HuBMAP ASCT+B tables, augmented with RNA-seq coexpression data from ARCHS4

PDGFRB, PECAM1 (Large intestine_CT1_pericyte)
ATP1A1, CDH1, NOS1, ROBO2, SLC12A1 (Kidney_CT1_Macula Densa cell)
APOE, CD163, CD5L, CD68 (Spleen_CT1_Red Pulp Macrophage)
DCDC2C, PENK (Brain_CT2_MSN 217)
RXFP1, SEMA5A, SULF1 (Brain_CT2_DLCT6b 100)
COL1A2, COL3A1, COL4A1, COL5A2, LAMA2, POSTN (Brain_CT2_ULIT 128)
CCN4 (Brain_CT2_DLIT 147)
CD207 (Fallopian tube_CT1_Langerhans cell)
COBLL1, FREM2 (Brain_CT2_Misc 176)
SLC6A4, TPH2 (Brain_CT2_Splat 397)
EOMES, HPSE2, RELN (Brain_CT2_Amex 408)
OLIG1, OLIG2 (Brain_CT2_OPC 35)
FGFR3, ID3 (Brain_CT2_Astro 58)
MME, SMOC1, TENT5A (Brain_CT2_LRL 315)
CRHR2 (Brain_CT2_Amex 172)
C1S, COL1A2, DCN, DPT, LUM (Brain_CT2_Misc 168)
CD83, IL3RA (Spleen_CT2_Subcapsular Dendritic Cell)
ACP3, KLK3, MSMB (Prostate gland_CT1_luminal epithelia)
GATA3, GRIK1, TAFA1, TFAP2B, ZFHX3 (Brain_CT2_Splat 358)
MEIS2, RNF220, TFAP2B (Brain_CT2_Splat 399)
ISL1, ONECUT1 (Brain_CT2_Splat 378)
DMRTA1 (Brain_CT2_Thex 460)
DCLK1, IRF7, SELENBP1 (Small intestine_CT1_tuft cell)
BGN, COL1A2, COL3A1, LUM, POSTN (Brain_CT2_DG 199)
IGKC, IGLC2, IGLC3, IGLL5, JCHAIN (Fallopian tube_CT1_plasma cell)
FGFR3, TNC (Brain_CT2_Astro 57)
PDE3A, PPP1R17, RORB (Brain_CT2_Splat 411)
CALM1, CNTN1, GNAS, HTR2C, MEIS2, ZFHX3 (Brain_CT2_Splat 365)
ONECUT1, TAFA4 (Brain_CT2_Splat 337)
FCGR3B, FUT4 (Large intestine_CT1_neutrophil)
